Organism: Homo sapiens
Source: Enrichr library Rare Diseases AutoRIF ARCHS4 Predictions
Set type: genes associated with a disease
Resource: https://amp.pharm.mssm.edu/geneshot/

Genes (200):
C5AR1, TBXAS1, FGL1, TLR1, CYTH4, RPS6KA1, IRAK3, TLR2, HLA-E, F2, VASP, CREG1, RXRA, SLC15A3, PLBD1, ITM2B, IGF2R, ACSL1, RNF149, PRKCD, CTSD, APOBR, NCF2, NPL, ADA2,
SELENOP, MAP3K11, LILRB2, OGFR, LYN, CD302, TOM1, ARHGEF10L, TEP1, MAP3K3, PIK3AP1, SERPINA1, EFHD2, G6PC1, NFAM1, CHST15, VSIR, ADGRE2, GRK2, GRINA, LRP10, ABTB1, BCL3, ITGAM, CD4,
CXCL16, MYO1F, C8B, CFB, PLXND1, LAMP1, ARSA, GNAI2, CIDEB, GRN, SH3TC1, DENND3, LILRA6, MAN2B1, PLEKHO2, NLRC4, SERPINF2, LRG1, GAK, RIN3, F11, MAN1A1, ITGAX, STAT6, SLC43A2,
ITIH3, CTSS, F5, SLCO2B1, STK40, RARA, NADK, IL17RA, H6PD, AOAH, C1RL, ITIH4, ALB, SLC8B1, GK, HLA-A, ARAP1, AQP9, SIGLEC9, TNFRSF14, AGT, CSF1R, PROC, PSAP, CYP4F3,
NINJ1, C4A, HP, TMEM127, TYMP, SPI1, LGALS9, PLXNC1, TNFRSF1B, IL6R, BCL6, PIK3R5, CTSZ, TPP1, KHNYN, SEC16B, C5, FMNL1, TLR4, IFNGR2, CTSA, IFI30, CFP, SBNO2, ARHGAP27,
C2, ITIH1, PTAFR, DYSF, LRRC25, MBL2, C8A, MYO9B, EMILIN2, ASAH1, HNF4A, LILRB3, GRAMD4, EHBP1L1, STAB1, SNTB1, OSCAR, ARHGEF11, OGFRL1, SIGLEC5, IL13RA1, FGB, TMBIM1, HNMT, CTDSP1,
TGOLN2, TCIRG1, MAT1A, MLXIPL, ASGR2, THEMIS2, CPPED1, STXBP2, TNFRSF1A, FCGRT, TMT1A, GNS, PLCB2, NCF4, CCR1, APOH, WDR81, SUSD6, GLT1D1, HSD17B11, CSF2RB, FGA, PILRA, CYBB, SIRPA,
HCK, SLC66A2, ARG1, CEBPB, AP5B1, TBC1D2B, HK3, CYP27A1, ARRB2, TNFSF13, STX11, FOSL2, ADAM8, TMEM176B, TLR8, PAH, C1QC, FURIN, MGAT1, A1CF, CD14, FMO5, LITAF, NUCB1, SECTM1

Set: Neurofibrosarcoma
